asthma
Homo sapiens, Alliance of Genome Resources disease annotations

A bronchial disease that is characterized by chronic inflammation and narrowing of the airways, which is caused by a combination of environmental and genetic factors. The disease has symptom recurring periods of wheezing (a whistling sound while breathing), has symptom chest tightness, has symptom shortness of breath, has symptom mucus production and has symptom coughing.

Identifier: DOID:2841
Synonyms: AS1; asthmas; bronchial asthma
Parent terms: is a respiratory allergy; is a bronchial disease; is a obstructive lung disease
Child terms with annotated genes: chronic asthma (85); acute asthma (6)
Evidence codes: IAGP association of genotype and phenotype; IDA direct assay; IEA electronic annotation; IEP expression pattern; IGI genetic interaction; IMP mutant phenotype

Associated genes (323):
- CHI3L1: implicated, IMP PMID:19414556; IAGP PMID:19568425; IAGP | marker, IEP PMID:18003958
- PRMT1: marker via orthology, IEA based on Prmt1 (Rno)
- CSF2RB: implicated via orthology, IEA based on Csf2rb (Rno)
- CSF3: implicated, IDA PMID:21396376
- EDN1: marker, IEP PMID:20588001 | implicated, IAGP PMID:11668616
- ITGB6: implicated via orthology, IEA based on Itgb6 (Mmu)
- MMP9: marker, IEP PMID:21439806; IEP PMID:19361849 | implicated, IMP PMID:19940022; IAGP PMID:20181264 | marker via orthology, IEA based on Mmp9 (Rno)
- STAT6: marker via orthology, IEA based on Stat6 (Rno)
- CXCR3: marker, IEP PMID:16548899; IEP PMID:17641057 | implicated, IAGP PMID:16043121
- NPS: implicated, IGI PMID:28463995; IAGP PMID:28463995
- GSTA1: implicated, IAGP PMID:20374258
- CCR5: marker, IEP PMID:15256090 | implicated, IAGP PMID:20220260
- IL12RB1: marker, IEP PMID:15108702
- ADORA2A: implicated, IAGP PMID:19019667
- LEP (leptin): marker, IEP PMID:19705789
- GSTP1: implicated, IAGP PMID:20858151; IAGP PMID:18709160; IAGP PMID:15693909; 4 more
- HDAC2: marker, IEP PMID:20538962
- P2RY12: implicated, IAGP PMID:22010907
- PRMT5: marker via orthology, IEA based on Prmt5 (Rno)
- IRAK1: implicated, IGI PMID:19968634
- LRRC32 (leucine rich repeat containing 32): marker, IEP PMID:37614425
- CSF2: marker, IEP PMID:19213775
- TBXA2R: implicated, IAGP PMID:12000493; IAGP PMID:15805995
- HLA-DPA1: implicated, IAGP PMID:21814517
- PTGS2: implicated, IAGP PMID:17573729; IAGP PMID:15316498; IMP PMID:19862936; 1 more | marker via orthology, IEA based on Ptgs2 (Rno)
- HPGDS: marker, IEP PMID:27145233
- ZPBP2: implicated, IAGP PMID:19732864; IAGP PMID:22626592; IAGP PMID:23546690; 1 more
- VEGFA: marker, IEP PMID:19178538
- PIN1: implicated via orthology, IEA based on Pin1 (Rno)
- CTNNA3: implicated, IAGP PMID:24407380
- SFTPB (surfactant protein B): marker, IEP PMID:16629790 | marker via orthology, IEA based on Sftpb (Rno)
- TAC1: marker, IEP PMID:11031342
- ELP1: implicated, IAGP PMID:11281413
- CHML: implicated, IAGP PMID:18343558
- PDE4D: implicated, IAGP PMID:19426955
- CX3CL1: marker, IEP PMID:14657873
- CYSLTR2: implicated, IAGP PMID:15454733; IAGP PMID:15475736
- EMSY: implicated, IAGP PMID:31812328; IAGP PMID:33213402 | marker, IEP PMID:31812328
- IL33: marker, IEP PMID:25746970; IEP PMID:24960440
- ACSL3: implicated, IDA PMID:19221603
- HLA-B: implicated, IAGP PMID:28380482
- CYP24A1 (cytochrome P450 family 24 subfamily A member 1): marker, IEP PMID:27026514
- IL17A: marker via orthology, IEA based on Il17a (Rno) | marker, IEP PMID:27931975; IEP PMID:30304965; IEP PMID:18941201; 4 more | implicated, IAGP PMID:20437253; IAGP PMID:22312940; IAGP PMID:30036556
- NFE2L2: marker, IEP PMID:21514635
- EGR1: implicated, IAGP PMID:18507785 | marker, IEP PMID:18774390
- SERPINA1: marker via orthology, IEA based on Serpina1 (Rno)
- COL6A5: implicated, IAGP PMID:24260339
- ADAM8: marker, IEP PMID:17339047
- CCR2: implicated, IAGP PMID:23454776; IAGP PMID:17298432
- PGF: implicated, IDA PMID:22268141
- CTLA4: implicated, IAGP PMID:15316504; IDA PMID:18699801; IAGP PMID:17469155; 2 more | marker, IEP PMID:16708626; IEP PMID:15871446
- NR3C1 (nuclear receptor subfamily 3 group C member 1): implicated, IAGP PMID:21113676; IDA PMID:15295049 | implicated via orthology, IEA based on Nr3c1 (Rno) | marker, IEP PMID:18799869; IEP PMID:18396779
- CCL19: marker, IEP PMID:16959919
- KDR: marker, IEP PMID:17651148
- IRAK4 (interleukin 1 receptor associated kinase 4): implicated, IAGP PMID:33020954
- CD14: marker, IEP PMID:16387800 | implicated, IAGP PMID:19096003; IAGP PMID:18312481; IAGP PMID:16387800; 1 more
- IL1RN (interleukin 1 receptor antagonist): marker, IEP PMID:11027520; IEP PMID:10843772 | implicated, IAGP PMID:18763028; IMP PMID:16724092; IAGP PMID:16409203; 3 more
- BMPR2: marker, IEP PMID:18292470
- TNC: marker, IEP PMID:9310019; IEP PMID:18305139 | implicated, IAGP PMID:16115819; IGI PMID:18305139
- IL1A: implicated, IAGP PMID:18763028
- CCL4: marker, IEP PMID:18774390
- ICAM1: marker via orthology, IEA based on Icam1 (Rno) | marker, IEP PMID:20205697
- NOS1: implicated, IAGP PMID:20609134; IAGP PMID:14767694; IAGP PMID:10833424
- NOS2: implicated, IAGP PMID:18714530; IAGP PMID:19996333; IAGP PMID:17177683; 1 more | marker via orthology, IEA based on Nos2 (Rno) | marker, IEP PMID:18254476; IEP PMID:20842520; IEP PMID:11028658
- NGF: marker, IEP PMID:17164945; IEP PMID:12752594 | implicated, IDA PMID:11737043
- FYN: implicated, IAGP PMID:17703099
- CD40 (CD40 molecule): marker, IEP PMID:19220210 | implicated, IAGP PMID:19159017 | marker via orthology, IEA based on Cd40 (Rno)
- EHF: implicated, IAGP PMID:25648666
- CHRM2: implicated, IAGP PMID:19308904
- IL16: marker, IEP PMID:12872394; IEP PMID:16734115 | implicated, IAGP PMID:16387589
- FGA: implicated via orthology, IEA based on Fga (Rno)
- SLC6A4: implicated, IAGP PMID:19806585
- IL4R: marker, IEP PMID:15479272; IEP PMID:15108702 | implicated, IAGP PMID:17170387; IAGP PMID:18425216; IAGP PMID:15479272; 9 more | implicated via orthology, IEA based on Il4ra (Mmu)
- NOD1: implicated, IAGP PMID:15718249; IAGP PMID:15990792; IGI PMID:19968634; 2 more
- CHRM1: implicated, IAGP PMID:16931638
- CCL7: marker, IEP PMID:21388664
- C5AR1: marker via orthology, IEA based on C5ar1 (Rno) | marker, IEP PMID:15940127
- SERPINE1 (serpin family E member 1): marker via orthology, IEA based on Serpine1 (Rno) | marker, IEP PMID:19703828 | implicated, IAGP PMID:19063817
- LGALS3: implicated, IMP PMID:16424226
- CCL27: marker, IEP PMID:19541356
- CCL20 (C-C motif chemokine ligand 20): marker, IEP PMID:18422729; IEP PMID:22469443
- HLA-DPB1: implicated, IAGP PMID:21814517; IAGP PMID:21217921
- CTTN: implicated, IAGP PMID:18521921
- EPX: marker, IEP PMID:12199967; IEP PMID:20813885; IEP PMID:26645423 | implicated, IDA PMID:28751233
- IL2RA: implicated via orthology, IEA based on Il2ra (Rno)
- TLR6: implicated, IAGP PMID:18547625; IAGP PMID:15266299
- IL9: implicated, IMP PMID:21356110 | marker, IEP PMID:15303135
- IFNGR1 (interferon gamma receptor 1): implicated, IAGP PMID:12851715
- CAT: implicated, IAGP PMID:19373626; IDA PMID:16622028; IAGP PMID:18048809 | marker, IEP PMID:19475625
- PTGDR2: implicated, IAGP PMID:19392992; IMP PMID:27503237 | marker, IEP PMID:27079298
- SOD2: implicated, IDA PMID:15743779
- DPP10 (dipeptidyl peptidase like 10): marker via orthology, IEA based on Dpp10 (Rno) | implicated, IAGP PMID:14566338; IAGP PMID:21103062; IAGP PMID:19910028
- RNASE3: marker via orthology, IEA based on Rnase3 (Rno)
- MYLK: implicated, IAGP PMID:17472811; IAGP PMID:17266121
- BDKRB2: marker, IEP PMID:19038786 | implicated, IMP PMID:8856156; IAGP PMID:11517947 | implicated via orthology, IEA based on Bdkrb2 (Rno)
- DCN: marker via orthology, IEA based on Dcn (Rno)
- HLA-DRB3: implicated, IAGP PMID:22397267
- AMBP: marker, IEP PMID:14621078
- IL5RA: marker, IEP PMID:10224351 | implicated, IMP PMID:20513521; IAGP PMID:16217591; IAGP PMID:20592918
- PRNP: implicated, IAGP PMID:19910028
- CLEC16A: marker, IEP PMID:34103634
- ACE (angiotensin I converting enzyme): implicated, IAGP PMID:19383228; IAGP PMID:19484664
- F2RL1 (F2R like trypsin receptor 1): implicated, IDA PMID:19864598
- GSTM3 (glutathione S-transferase mu 3): marker, IEP PMID:17550934 | implicated, IAGP PMID:11470996
- CXCL1: marker, IEP PMID:20371397
- SOCS1: implicated, IGI PMID:19968634
- CMTR1: marker, IEP PMID:26734457
- IL23A (interleukin 23 subunit alpha): implicated, IAGP PMID:35325374
- CXCL14: implicated, IAGP PMID:21150878
- PRF1: implicated via orthology, IEA based on Prf1 (Rno)
- NOD2: implicated, IAGP PMID:16008671
- HLA-DQB1: implicated, IAGP PMID:20159242; IAGP PMID:12890388; IAGP PMID:11802952; 3 more
- CLCA1: implicated, IAGP PMID:15318163; IDA PMID:17898169
- IRAK3: implicated, IAGP
- IFNG: marker, IEP PMID:20817868
- IL13RA1: implicated, IAGP PMID:17006604
- ADCY9: implicated, IAGP PMID:37579959; IAGP PMID:21545619; IAGP PMID:28076799
- FCGR2A: marker, IEP PMID:9117017
- CRLF2: marker, IEP PMID:26999524 | marker via orthology, IEA based on Crlf2 (Rno)
- CYP2R1: implicated, IAGP PMID:29502202 | marker, IEP PMID:27026514
- HLA-DRA: implicated, IAGP PMID:20159242; IAGP PMID:22391069
- PRMT2: marker via orthology, IEA based on Prmt2 (Rno)
- CCL24: implicated, IAGP PMID:15207712; IMP PMID:17548626; IAGP PMID:18712274; 1 more | marker, IEP PMID:16304252; IEP PMID:12952266
- CCL2: marker via orthology, IEA based on Ccl2 (Rno) | marker, IEP PMID:20205697; IEP PMID:19373627 | implicated, IAGP PMID:23454776
- CYP2E1: marker, IEP PMID:20514434
- CHIA: marker, IEP PMID:15192232 | implicated, IAGP PMID:16179638
- CASP1: marker, IEP PMID:12396474
- C5: marker, IEP PMID:20143644 | implicated, IAGP PMID:15278436 | implicated via orthology, IEA based on C5 (Rno)
- MBL2: implicated, IAGP PMID:22512728; IAGP PMID:22674410
- IL13: marker via orthology, IEA based on Il13 (Rno) | marker, IEP PMID:32849611; IEP PMID:18328894; IEP PMID:11758895 | implicated, IAGP PMID:17006604; IAGP PMID:17303794; IAGP PMID:18341619; 8 more
- HLA-G: implicated, IAGP PMID:15611928; IAGP
- MUC2: implicated, IAGP PMID:11062147
- ARG2: implicated, IAGP PMID:20124949; IAGP PMID:16387594
- TLR7: implicated, IAGP PMID:18682521
- TBX21: marker via orthology, IEA based on Tbx21 (Rno) | implicated, IAGP PMID:20175803 | implicated via orthology, IEA based on Tbx21 (Mmu), Tbx21 (Rno)
- TSLP: marker, IEP PMID:26999524 | marker via orthology, IEA based on Tslp (Rno) | implicated, IAGP PMID:21804548
- TIMD4: implicated, IAGP PMID:19392790; IAGP PMID:20727045
- PHF11: implicated, IAGP PMID:19672052; IGI PMID:20717939; IAGP PMID:12754510
- PDGFB: implicated via orthology, IEA based on Pdgfb (Rno)
- FRMD6: implicated, IAGP PMID:22432035
- FCGR3A: implicated, IAGP PMID:18199088
- GATA3: marker, IEP PMID:27079298; IEP PMID:9949310 | marker via orthology, IEA based on Gata3 (Rno)
- HP: marker, IEP PMID:21169467; IEP PMID:21471098
- PLA2G4A: marker via orthology, IEA based on Pla2g4a (Rno)
- CCL22: marker via orthology, IEA based on Ccl22 (Rno) | marker, IEP PMID:18684970
- SPINK5: implicated, IAGP PMID:15005725; IAGP PMID:19534795
- CRP: marker, IEP PMID:21140796
- GLCCI1: implicated, IDA PMID:34529984; IAGP PMID:27133712; IAGP PMID:29384926 | marker, IEP PMID:27133712
- HAVCR1: marker, IEP PMID:20628202
- PLA2G7: implicated, IAGP PMID:10733466; IAGP
- CCL5 (C-C motif chemokine ligand 5): marker, IEP PMID:27145233 | implicated, IAGP PMID:20430255 | marker via orthology, IEA based on Ccl5 (Rno)
- IL15: implicated, IAGP PMID:15131572; IAGP PMID:16629787
- NTRK1 (neurotrophic receptor tyrosine kinase 1): marker via orthology, IEA based on Ntrk1 (Rno)
- MIF: implicated, IAGP PMID:19317738; IAGP PMID:16186482 | marker, IEP PMID:9637721 | implicated via orthology, IEA based on Mif (Rno)
- IFNL1: marker, IEP PMID:25784275; IEP PMID:22135341
- STAT1: marker via orthology, IEA based on Stat4 (Rno)
- UCN: marker via orthology, IEA based on Ucn (Rno)
- ACKR1: implicated, IAGP PMID:18827265; IAGP PMID:28471517
- MUC1: marker, IEP PMID:11802251
- CCL17 (C-C motif chemokine ligand 17): marker, IEP PMID:20237293 | marker via orthology, IEA based on Ccl17 (Rno)
- AGER: marker via orthology, IEA based on Ager (Rno) | marker, IEP PMID:21920897 | implicated via orthology, IEA based on Ager (Rno)
- HTR2C: implicated, IAGP PMID:37238670
- MUC5AC: marker, IEP PMID:17698377 | marker via orthology, IEA based on Muc5ac (Rno)
- IL19: marker, IEP PMID:15557163
- TLR4: implicated, IAGP PMID:20685742; IAGP PMID:16266379; IAGP PMID:15356557 | marker, IEP PMID:19067129
- ALOX5AP: marker, IEP PMID:9642160 | implicated, IAGP PMID:18547289; IAGP PMID:20067482; IAGP PMID:10527888
- MPO: marker, IEP PMID:10731862 | implicated, IAGP PMID:19544176
- GSTT1: implicated, IAGP PMID:11075422; IAGP PMID:21051083; IAGP PMID:15300848
- IL3: implicated, IAGP PMID:24684517; IAGP PMID:15372320
- CCR3: implicated via orthology, IEA based on Ccr3 (Rno) | implicated, IAGP PMID:20220260 | marker, IEP PMID:19017998
- IL1B: implicated, IAGP PMID:18926055 | marker via orthology, IEA based on Il1b (Rno) | marker, IEP PMID:19842845
- MTHFR (methylenetetrahydrofolate reductase): implicated, IAGP PMID:20456312
- CRHR2: implicated, IAGP PMID:18408560
- TLR2: implicated, IAGP PMID:19148143; IAGP PMID:20685742; IAGP PMID:19096003; 2 more
- CFTR: implicated, IAGP PMID:20298391
- CCR4: marker via orthology, IEA based on Ccr4 (Rno)
- ADRA1B: implicated, IAGP PMID:19910028
- IL9R: marker, IEP PMID:10629460
- EPHX1: implicated, IAGP PMID:17711870
- CCL11: marker, IEP PMID:16304252; IEP PMID:20704746 | marker via orthology, IEA based on Ccl11 (Rno) | implicated, IAGP; IAGP PMID:17845580
- MEFV: implicated, IAGP PMID:18219832
- NPSR1: marker, IEP PMID:18305139; IEP PMID:27145233; IEP PMID:24239856 | implicated, IAGP PMID:15764725; IGI PMID:18305139; IDA PMID:23372674; 8 more
- SERPINE2 (serpin family E member 2): implicated, IAGP PMID:21436250
- SCGB3A2: implicated, IAGP PMID:18089940; IAGP PMID:11813133; IAGP | marker, IEP PMID:17218572
- IL2RB: implicated, IAGP PMID:20860503
- TNF: implicated, IAGP PMID:18763028; IAGP PMID:16728705; IAGP PMID:18711258; 3 more | marker via orthology, IEA based on Tnf (Rno) | marker, IEP PMID:20465535; IEP PMID:34825300
- PTGER3: implicated via orthology, IEA based on Ptger3 (Rno)
- ALOX5: implicated, IAGP PMID:16364163; IAGP; IMP PMID:17394438; 2 more | marker, IEP PMID:9642160; IEP PMID:12765316
- DENND1B (DENN domain containing 1B): implicated, IAGP PMID:28668455
- CHIT1: implicated, IDA PMID:26372680
- IL13RA2: marker, IEP PMID:21462799
- GSTO2: implicated, IAGP PMID:20374258
- TGFB1: marker via orthology, IEA based on Tgfb1 (Rno) | marker, IEP PMID:19317336 | implicated, IAGP PMID:19096005; IAGP PMID:19222424; IAGP PMID:18711258; 2 more
- SCGB1A1: marker via orthology, IEA based on Scgb1a1 (Rno) | implicated, IAGP PMID:21255142 | marker, IEP PMID:15467329
- IL32: marker, IEP PMID:22336080
- GSDMB: implicated, IAGP PMID:32795586; IAGP PMID:22732088; IAGP PMID:28052796; 2 more
- RUNX3: implicated via orthology, IEA based on Runx3 (Mmu)
- CDH1: implicated, IAGP PMID:21540309
- TAP1: implicated, IAGP PMID:12640628
- ADH5: implicated, IAGP PMID:17543375; IAGP PMID:19514054 | marker, IEP PMID:19395503
- PID1: implicated, IAGP PMID:34087431
- FAS: marker via orthology, IEA based on Fas (Rno)
- ANG: marker, IEP PMID:16478840
- F2: marker, IEP PMID:21711961; IEP PMID:21658190
- NAT2 (N-acetyltransferase 2): implicated, IAGP PMID:20602614; IAGP PMID:16924569
- TLR9: implicated, IAGP PMID:18312481 | marker, IEP PMID:20072849
- MUC5B: marker, IEP PMID:11802783
- VDR: implicated, IAGP PMID:24007655; IAGP PMID:19622139; IAGP PMID:15282200; 3 more
- IL10: implicated, IAGP PMID:12938145 | implicated via orthology, IEA based on Il10 (Rno) | marker, IEP PMID:20121766
- TRPM8: marker via orthology, IEA based on Trpm8 (Rno)
- CCL1: marker, IEP PMID:20455898
- IL4: marker via orthology, IEA based on Il4 (Rno) | marker, IEP PMID:24450480 | implicated, IAGP PMID:21103062
- TRPA1: marker via orthology, IEA based on Trpa1 (Rno)
- IRF1: implicated, IAGP PMID:16961714 | marker, IEP PMID:10225979
- UTS2: marker, IEP PMID:17045018 | marker via orthology, IEA based on Uts2 (Rno)
- LTC4S: implicated, IAGP PMID:12063521; IAGP PMID:19080532; IAGP PMID:12360108; 4 more | marker, IEP PMID:10970818; IEP PMID:12765316; IEP PMID:21781515
- HMGCR (3-hydroxy-3-methylglutaryl-CoA reductase): implicated, IMP PMID:20084838
- IL22: marker, IEP PMID:21535180; IEP PMID:21297073; IEP PMID:27931975 | implicated via orthology, IEA based on Il22 (Rno)
- SLC18A3: marker via orthology, IEA based on Slc18a3 (Rno)
- STAT4: marker via orthology, IEA based on Stat4 (Rno)
- PCDH1: marker, IEP PMID:26227965 | implicated, IAGP PMID:19729670; IAGP PMID:23050600
- SFTPA1: marker via orthology, IEA based on Sftpa1 (Rno) | marker, IEP PMID:16629790
- ESR2 (estrogen receptor 2): marker via orthology, IEA based on Esr2 (Rno)
- GC: marker, IEP PMID:22460073; IEP PMID:27109820; IEP PMID:21169467; 1 more | implicated, IAGP PMID:21810276; IAGP PMID:24447085; IAGP PMID:24745702; 3 more
- CX3CR1 (C-X3-C motif chemokine receptor 1): implicated, IAGP PMID:17082760
- FUT2: implicated, IGI PMID:33328473
- CDHR3: implicated, IAGP PMID:28318885; IAGP PMID:33213402; IAGP PMID:31610042; 2 more
- CCL13: marker via orthology, IEA based on Ccl11 (Rno)
- HDC: implicated, IAGP PMID:20608921
- TLR3: implicated via orthology, IEA based on Tlr3 (Rno) | marker, IEP PMID:21129050 | implicated, IAGP PMID:17434873
- INSIG2: implicated, IAGP PMID:22355322
- HIVEP2 (HIVEP zinc finger 2): implicated, IAGP PMID:32119686
- CTSS: implicated, IAGP PMID:27249607; IAGP PMID:25785111 | marker, IEP PMID:11678341; IEP PMID:39719614
- IL12B: implicated, IAGP PMID:15322986; IAGP PMID:12241719; IAGP PMID:16210052
- CCR8: marker via orthology, IEA based on Ccr8 (Rno)
- CD86: marker, IEP PMID:9449507 | marker via orthology, IEA based on Cd86 (Rno) | implicated, IAGP PMID:17513529
- KIF3A: marker, IEP PMID:21912604 | implicated, IAGP PMID:21912604
- MS4A2 (membrane spanning 4-domains A2): implicated, IAGP PMID:8817330; IAGP PMID:21320344; IAGP PMID:19218813; 1 more
- CCL26: marker, IEP PMID:16304252; IEP PMID:25936567 | implicated via orthology, IEA based on Ccl26 (Rno) | implicated, IAGP PMID:18712274; IAGP PMID:15207712
- IL21: marker, IEP PMID:27931975 | implicated, IAGP PMID:18802358
- TLR1: implicated, IAGP PMID:18547625
- C3: marker, IEP PMID:20589464; IEP PMID:20402389 | implicated, IAGP PMID:18566738; IAGP PMID:16355111; IAGP PMID:15278436; 1 more
- IL17F: marker, IEP PMID:20538817; IEP PMID:22312940; IEP PMID:27931975; 5 more | implicated, IAGP PMID:22812194; IAGP PMID:30036556; IAGP PMID:21196754; 1 more | marker via orthology, IEA based on Il17f (Rno)
- TLR10 (toll like receptor 10): implicated, IAGP PMID:18547625
- EGFR: marker via orthology, IEA based on Egfr (Rno) | marker, IEP PMID:12580917
- AGTR2: marker via orthology, IEA based on Agtr2 (Rno)
- SFTPA2: marker via orthology, IEA based on Sftpa1 (Rno)
- IL33R: implicated, IAGP PMID:19852851; IAGP PMID:21150878; IAGP PMID:19198610; 6 more
- CYBA: implicated, IAGP PMID:18716406; IAGP PMID:19459419
- LTA4H: marker via orthology, IEA based on Lta4h (Rno) | marker, IEP PMID:12765316
- SFTPD: marker via orthology, IEA based on Sftpd (Rno) | implicated, IDA PMID:16839409 | marker, IEP PMID:16629790; IEP PMID:18266831
- GSTM1: implicated, IAGP PMID:21051083; IAGP PMID:17651144; IAGP PMID:11075422
- CYP2D6: implicated, IAGP PMID:19575027
- CD28: marker, IEP PMID:21356099
- THBD: implicated, IDA PMID:20709825
- HMOX1: marker, IEP PMID:16196283
- MUC7: implicated, IAGP
- HLA-DQA2: implicated, IAGP PMID:20159242
- IL27: marker, IEP PMID:20817868 | implicated, IAGP PMID:17318299
- PRG2: marker, IEP PMID:24450586; IEP PMID:16982448; IEP PMID:22022864
- ADA: implicated, IAGP PMID:16754522
- CD209: marker, IEP PMID:21471959
- PIN1P1: implicated via orthology, IEA based on Pin1 (Rno)
- ABCB1: marker, IEP PMID:19484671
- IL5: implicated, IDA PMID:15502111; IAGP PMID:18629290 | marker, IEP PMID:22186238; IEP PMID:9493449 | marker via orthology, IEA based on Il5 (Rno)
- CARM1: marker via orthology, IEA based on Carm1 (Rno)
- LTA: implicated, IAGP PMID:17536219; IAGP PMID:15969671; IAGP PMID:18947013
- C3AR1: marker, IEP PMID:15940127 | marker via orthology, IEA based on C3ar1 (Rno) | implicated, IAGP PMID:15278436
- HNMT: implicated, IAGP; IAGP PMID:10803682; IAGP PMID:21040557
- IL18R1: implicated, IAGP PMID:18774397; IAGP PMID:20860503; IAGP PMID:18382474; 1 more
- HLA-DRB1 (major histocompatibility complex, class II, DR beta 1): implicated, IAGP PMID:20159242; IAGP PMID:20214848; IAGP PMID:19439981; 3 more
- ARG1: marker, IEP PMID:12813022 | implicated, IAGP PMID:20124949
- SFTPC: marker, IEP PMID:16629790 | implicated, IAGP PMID:19910179
- SLC5A7: marker via orthology, IEA based on Slc5a7 (Rno)
- ITGB3: implicated, IAGP PMID:17556058
- ADRB2: implicated, IAGP PMID:19638684; IAGP PMID:18569231; IDA PMID:1655856; 5 more
- CHRM3 (cholinergic receptor muscarinic 3): marker, IEP PMID:20394512
- IL6: marker, IEP PMID:20816188; IEP PMID:34825300 | marker via orthology, IEA based on Il6 (Rno)
- IL18: implicated, IAGP PMID:18200581; IAGP PMID:16433859; IMP PMID:20497957; 2 more | marker, IEP PMID:11174201
- CRHR1: implicated, IAGP PMID:19663668; IAGP PMID:16113459
- ORMDL1: implicated via orthology, IEA based on ORM2 (Sce), ORMDL (Dme)
- HTR4: implicated, IAGP PMID:21382128
- FCER1A: marker, IEP PMID:20937062; IEP PMID:21388666
- ADORA1: implicated, IAGP PMID:19019667 | marker, IEP PMID:17959644
- CYP27B1: implicated, IAGP PMID:36839181; IAGP PMID:29502202 | marker, IEP PMID:27026514
- HLA-DQA1: implicated, IAGP PMID:11802952; IAGP PMID:12890388; IAGP PMID:19052351; 1 more
- CHRNA2: implicated, IAGP PMID:19426955
- FLG: implicated, IAGP PMID:19538357
- CYSLTR1 (cysteinyl leukotriene receptor 1): implicated, IAGP PMID:16630147; IMP PMID:8087328; IMP PMID:11591188; 3 more | marker, IEP PMID:16123393
- IL2: implicated, IAGP PMID:16333313 | marker, IEP PMID:20926789
- CHAT: marker via orthology, IEA based on Chat (Rno)
- THSD4: implicated, IAGP PMID:32119686
- BDNF: marker, IEP PMID:12752594; IEP PMID:20874832 | implicated, IAGP PMID:19895626; IDA PMID:11737043; IAGP PMID:17584309; 1 more
- ORMDL2: implicated via orthology, IEA based on ORM2 (Sce), ORMDL (Dme)
- AGTR1 (angiotensin II receptor type 1): implicated via orthology, IEA based on Agtr1a (Rno)
- EDNRB: implicated, IAGP PMID:17470272 | marker via orthology, IEA based on Ednrb (Rno)
- NOS3: implicated, IAGP PMID:16837812; IAGP PMID:16081038; IAGP PMID:18486767
- TACR1: marker via orthology, IEA based on Tacr1 (Rno) | marker, IEP PMID:8240667
- NQO1: implicated, IAGP PMID:19591959; IDA PMID:19027876
- F7: implicated via orthology, IEA based on F7 (Rno)
- PLAU: marker, IEP PMID:18519237
- PARP1: implicated, IDA PMID:26205779
- PRMT3: marker via orthology, IEA based on Prmt3 (Rno)
- PROC: implicated, IDA PMID:26381519
- RHOA: marker via orthology, IEA based on Rhoa (Rno)
- VIP: implicated via orthology, IEA based on Vip (Rno)
- HRH1: marker, IEP PMID:23448392
- CMA1 (chymase 1): marker, IEP PMID:20813890 | implicated, IAGP PMID:15924217
- ADAM33: implicated, IAGP PMID:18778489; IAGP PMID:17961406; IAGP PMID:19940503 | marker, IEP PMID:17339047 | implicated via orthology, IEA based on Adam33 (Mmu)
- ABO: implicated, IGI PMID:33328473; IAGP PMID:16008680
- ITPR1 (inositol 1,4,5-trisphosphate receptor type 1): implicated via orthology, IEA based on Itpr1 (Rno)
- ORMDL3: marker, IEP PMID:37877592 | implicated via orthology, IEA based on ORM2 (Sce), ORMDL (Dme) | implicated, IAGP PMID:22732088; IAGP PMID:21150878
- TLR8: implicated, IAGP PMID:18682521
- DEFB1: implicated, IAGP PMID:16435024; IAGP PMID:15696078
- NTF3 (neurotrophin 3): implicated, IDA PMID:11737043
- CXCL10: marker, IEP PMID:16602032; IEP PMID:17302903
- SLC22A1: marker via orthology, IEA based on Slc22a1 (Rno)
- PTGDR (prostaglandin D2 receptor): implicated, IAGP; IAGP PMID:17538632; IAGP PMID:21307858
- CA10: implicated, IAGP PMID:24407380
- BMPR1B: marker, IEP PMID:18292470
- TACR2: implicated, IMP PMID:19880429; IAGP PMID:20175803
- CXCL5: marker, IEP PMID:17234659
- TAB1 (TGF-beta activated kinase 1 (MAP3K7) binding protein 1): implicated, IGI PMID:19968634

Shown not to apply (48):
- ABO : not implicated, IAGP PMID:19771478
- ADAM33 : not implicated, IAGP PMID:16893396
- ALOX5 : not implicated, IAGP PMID:12911785; IAGP PMID:20128419
- ALOX5AP : not implicated, IAGP PMID:12911785; IAGP PMID:15784112; IAGP PMID:20128419
- CCR5 : not implicated, IAGP PMID:23454776
- CD14 : not implicated, IAGP PMID:15741437
- CHIA : not implicated, IAGP PMID:20226308
- CMA1 : not implicated, IAGP PMID:15248847
- CTLA4 : not implicated, IAGP PMID:16926542
- CX3CR1 : not implicated, IAGP PMID:17505143
- CYP2R1 : not implicated, IAGP PMID:21810276
- CYSLTR1 : not implicated, IAGP PMID:16776674; IAGP PMID:16771777
- DPP10 : not implicated, IAGP PMID:19672052
- ELP1 : not implicated, IAGP PMID:12774215
- GC : not implicated, IAGP PMID:24745702
- GLCCI1 : not implicated, IAGP PMID:24131825
- GSTP1 : not implicated, IAGP PMID:16176403
- HLA-DQB1 : not implicated, IAGP PMID:23331206
- HLA-DRB1 : not implicated, IAGP PMID:23331206
- HNMT : not implicated, IAGP PMID:17651147; IAGP PMID:16205835; IAGP PMID:15693910
- IL13 : not implicated, IAGP PMID:11678850
- IL13RA1 : not implicated, IAGP PMID:10686479; IAGP PMID:17392323
- IL15 : not implicated, IAGP PMID:19133918
- IL16 : not implicated, IAGP PMID:15784111
- IL17A : not implicated, IAGP PMID:22312940
- IL17F : not implicated, IAGP PMID:22312940; IAGP PMID:22812194
- IL33R : not implicated, IAGP PMID:34741482; IAGP PMID:34964571; IAGP PMID:34977013
- IL4 : not implicated, IAGP PMID:20524005
- IRF1 : not implicated, IAGP PMID:11069564
- LTA : not implicated, IAGP PMID:12530118
- LTB4R (leukotriene B4 receptor): not implicated, IAGP PMID:23167751
- LTC4S : not implicated, IAGP PMID:20128419; IAGP PMID:28275397
- NOS2 : not implicated, IAGP PMID:16703578; IAGP PMID:10673365; IAGP PMID:17177683
- NOS3 : not implicated, IAGP PMID:10673365
- NPSR1 : not implicated, IAGP PMID:15990798; IAGP PMID:18340359
- PHF11 : not implicated, IAGP PMID:19386584
- PTGDR : not implicated, IAGP PMID:22182808
- SCGB3A2 : not implicated, IAGP PMID:18201431
- SERPINE1 : not implicated, IAGP PMID:19604112
- SPINK5 : not implicated, IAGP PMID:15753894; IAGP PMID:19534795
- TBX21 : not implicated, IAGP PMID:12938094
- TGFB1 : not implicated, IAGP PMID:19533439; IAGP PMID:19136038
- TLR3 : not implicated, IAGP PMID:14987294
- TLR4 : not implicated, IAGP PMID:19159017
- TLR9 : not marker, IEP PMID:21324137
- TNF : not implicated, IAGP PMID:12530118
- VDR : not implicated, IAGP PMID:20124605; IAGP PMID:21810276; IAGP PMID:37407930
- ZPBP2 : not implicated, IAGP PMID:22626592

Further genes annotated to more specific terms (29):
- BCL2 (BCL2 apoptosis regulator)
- CACNG6 (calcium voltage-gated channel auxiliary subunit gamma 6)
- CXCL8 (C-X-C motif chemokine ligand 8)
- FANCC (FA complementation group C)
- FASLG (Fas ligand)
- HLA-C (major histocompatibility complex, class I, C)
- HLA-DOA (major histocompatibility complex, class II, DO alpha)
- HLA-DRB4 (major histocompatibility complex, class II, DR beta 4)
- HLA-E (major histocompatibility complex, class I, E)
- HLX (H2.0 like homeobox)
- HSPA1B (heat shock protein family A (Hsp70) member 1B)
- IFNGR2 (interferon gamma receptor 2)
- IKZF3 (IKAROS family zinc finger 3)
- IL7R (interleukin 7 receptor)
- LRRC3C (leucine rich repeat containing 3C)
- NFKBIA (NFKB inhibitor alpha)
- PGAP3 (post-GPI attachment to proteins phospholipase 3)
- PKDCC (protein kinase domain containing, cytoplasmic)
- PPIA (peptidylprolyl isomerase A)
- PTGER2 (prostaglandin E receptor 2)
- PTGER4 (prostaglandin E receptor 4)
- PTGIR (prostaglandin I2 receptor)
- RCBTB1 (RCC1 and BTB domain containing protein 1)
- RORA (RAR related orphan receptor A)
- SEMA3D (semaphorin 3D)
- STIP1 (stress induced phosphoprotein 1)
- TAP2 (transporter 2, ATP binding cassette subfamily B member)
- TRPV1 (transient receptor potential cation channel subfamily V member 1)
- WDR36 (WD repeat domain 36)
